ursodiol
Homo sapiens, DSigDB

Evidence: approved drug, ChEMBL activity

Targets (1):
- NR3C1 (nuclear receptor subfamily 3 group C member 1)
